autosomal recessive distal hereditary motor neuronopathy 5
Rattus norvegicus, Rat Genome Database disease ontology annotations

An autosomal recessive distal hereditary motor neuronopathy characterized by young adult onset of slowly progressive distal muscle weakness and atrophy resulting in gait impairment and loss of reflexes that has material basis in homozygous or compound heterozygous mutation in DNAJB2 on 2q35.

Identifier: DOID:0111214
Synonyms: autosomal recessive distal hereditary motor neuropathy 5; autosomal recessive distal spinal muscular atrophy 5; autosomal recessive distal spinal muscular atrophy type 5; distal spinal muscular atrophy type 5; DSMA5; HMNR5
Parent terms: is a autosomal recessive distal hereditary motor neuronopathy
Evidence codes: ISO sequence orthology

Genes annotated directly (1):
- Dnajb2 (DnaJ heat shock protein family (Hsp40) member B2): ISO from OMIM; ISO from ClinVar PMID:16199547
